Organism: Gallus gallus
Source: Gene Ontology annotations
Aspect: molecular function
Evidence codes: IBA biological aspect of ancestor; IEA electronic annotation

Genes annotated directly (2):
- ABCB1LA (ATP-binding cassette, sub-family B (MDR/TAP), member 1-like A): enables, IEA
- ABCC1 (ATP binding cassette subfamily C member 1): enables, IBA; IEA

Further genes annotated to more specific terms (127):
MFSD2A, SLC38A4, SLC7A9, SLC3A1, SLCO1A2, SLC43A2, SLC25A38, SLC26A4, SLC7A1, SLC10A1, LOC428322, SLC25A22, MPC2, SLC25A10, SLC26A8, GRIN2C, SLC7A3, ABCB11, SLC13A2, SLC26A1, SLCO1B1, SLC16A7, SFXN3, LACAAT2L, SLC6A6,
LOC101750948, SLCO1C1, GRIA1, SLC15A4, GRID2, GRIN2A, SLC16A8, GRIK4, SLC38A6, SLC27A2, SLC23A1, GRIN3A, SLC6A14, SLC7A2, ABCD3, SLC7A11, SLC16A13, SLC27A6, SLC38A2, SLC7A10, SLC16A10, ABCD4, GRIN2B, SLC38A1, LOC416086,
SLC6A8, GRIK1, GRIN1, SLC10A4, SLC6A12, SLC5A8, SLC1A2, SLC46A1, SLC7A5, SLC25A21, SLC2A1, SLC13A5, SLC35D1, SLC26A9, SLC17A8, SLC16A2, SLC26A2, GRIA4, SLC1A4, SLC26A3, SLC1A1, SLC7A13, SLC35G1, SLC32A1, MFSD12,
SLC25A26, SLCO1B3, SLC25A29, SLC6A15, SLC10A2, SLC5A6, SLC38A8, GRIK3, CD36, SLC27A1, SLC36A4, SLC16A14, SLC7A7, A0A8V0ZSH6, SLC1A3, SLC6A13, PQLC2, SLC38A11, SLC38A10, SLC25A12, MPC1L, SLC26A6, SLC22A7, SLC19A1, SLC7A4,
SLC17A5, LOC421965, SLC26A5, A0A8V0XUZ9, SLC1A7, GRIA2, SLC16A5, SLC16A9, FABP4, A0A8V0Y7P1, SLC6A20, SLC7A6, SLC25A1, SLC5A12, SLC16A12, SLC16A3, KBP, ABCD2, SLC6A1, SLC16A4, SLC51A, GRIN3B, SLC6A11, CGTL, LOC100859549,
CTNS, SLC6A9

GO term: carboxylic acid transmembrane transporter activity
Enables the transfer of carboxylic acids from one side of a membrane to the other. Carboxylic acids are organic acids containing one or more carboxyl (COOH) groups or anions (COO-).
Identifier: GO:0046943
Parent terms: is a transmembrane transporter activity
Child terms with annotated genes: sulfur amino acid transmembrane transporter activity (9); beta-alanine transmembrane transporter activity (2); proline:sodium symporter activity (3); dicarboxylic acid transmembrane transporter activity (42); UDP-glucuronate transmembrane transporter activity (2); monocarboxylic acid transmembrane transporter activity (32); L-ascorbate:sodium symporter activity (1); bile acid transmembrane transporter activity (9); tricarboxylic acid transmembrane transporter activity (4); aromatic amino acid transmembrane transporter activity (8); L-amino acid transmembrane transporter activity (42); gamma-aminobutyric acid transmembrane transporter activity (7); glycine transmembrane transporter activity (4); L-ascorbic acid transmembrane transporter activity (1); secondary active monocarboxylate transmembrane transporter activity (12); branched-chain amino acid transmembrane transporter activity (5); alanine transmembrane transporter activity (6); ATPase-coupled carboxylic acid transmembrane transporter activity (1); D-amino acid transmembrane transporter activity (1); S-adenosyl-L-methionine:S-adenosyl-L-homocysteine antiporter activity (1)
